Disease: NEURODEVELOPMENTAL DISORDER WITH IMPAIRED LANGUAGE AND ATAXIA AND WITH OR WITHOUT SEIZURES
Species: Rattus norvegicus
Database: Rat Genome Database disease ontology annotations
Description: This disease is characterized by axial hypotonia and global developmental delay apparent in early infancy.
Identifier: DOID:9005714
Synonyms: NEDLAS
Parent terms: is a epilepsy; is a Neurodevelopmental Disorders; is a Ataxia; is a language disorder
Evidence codes: ISO sequence orthology

Genes annotated directly (1):
- Grik2 (glutamate ionotropic receptor kainate type subunit 2): ISO from OMIM; ISO from ClinVar PMID:17847003
